GO term: telomeric loop disassembly
Species: Gallus gallus
Database: Gene Ontology annotations
Description: The telomere maintenance process in which telomeric loops are disassembled to permit efficient telomere replication.
Identifier: GO:0090657
Synonyms: T loop disassembly; t-loop disassembly
Parent terms: is a telomere maintenance
Child terms with annotated genes: telomeric D-loop disassembly (7)
Aspect: biological process
Evidence codes: IBA biological aspect of ancestor; IEA electronic annotation

Genes annotated directly (1):
- RTEL1 (regulator of telomere elongation helicase 1): involved in, IBA; IEA

Further genes annotated to more specific terms (7):
SLX4 BLM TERF1 TERF2 WRN POT1 LOC101748706
